mitochondrial respirasome assembly
Drosophila melanogaster, Gene Ontology annotations

The aggregation, arrangement and bonding together of respiratory enzyme complexes I, III and IV of the mitochondrial inner membrane to form a large supercomplex.

Identifier: GO:0097250
Synonyms: mitochondrial respiratory chain supercomplex assembly; mitochondrial respiratory supercomplex assembly
Parent terms: is a mitochondrion organization; is a mitochondrial respiratory chain complex assembly
Aspect: biological process
Evidence codes: IBA biological aspect of ancestor; IEA electronic annotation; ISS sequence or structural similarity

Genes annotated directly (4):
- CG11825 (uncharacterized protein): involved in, IBA
- CG12107 (uncharacterized protein): involved in, IEA; ISS
- CG17734 (uncharacterized protein): involved in, IBA
- CG9921 (uncharacterized protein): involved in, ISS; IBA
